Phenotype: parapineal organ
Species: Danio rerio
Database: ZFIN single-gene phenotypes, by affected structure or process
Description: An unpaired left-sided accessory organ which plays a role in establishing lateral brain left right asymmetry.
Identifier: ZFA:0001360
Parent terms: is a anatomical entity; is a compound organ; part of pineal complex
Aspect: zebrafish anatomy

Genes whose perturbation gives this phenotype (17):
- axin1 (axin 1): (position) axin1<tm213/tm213> ZDB-PUB-070813-9
- bsx (brain specific homeobox): (animal organ formation decreased process quality) bsx<m1376/m1376> (AB/TL) ZDB-PUB-180628-2; (animal organ formation decreased process quality) bsx<m1376/m1376>; zf15Tg (AB/TL) ZDB-PUB-180628-2; (absent) bsx<m1376/m1376>; zf15Tg (AB/TL) ZDB-PUB-180628-2; 1 more
- cdh2 (cadherin 2, type 1, N-cadherin (neuronal)): (determination of left/right asymmetry in nervous system process quality) cdh2<vu125> ZDB-PUB-121206-27
- cdx1b (caudal type homeobox 1 b): (spatial pattern) cdx1b<as39/as39> (AB) ZDB-PUB-201120-146
- cep131 (centrosomal protein 131): (inverted) WT + MO1-cep131 ZDB-PUB-090310-1
- cep70 (centrosomal protein 70): (inverted) WT + MO1-cep70 ZDB-PUB-090310-1
- dkc1 (dyskerin pseudouridine synthase 1): (immature) zf104Tg + MO2-dkc1 ZDB-PUB-200620-13
- dnaaf4 (dynein axonemal assembly factor 4): (right side of whole organism) AB + MO1-dnaaf4 + MO2-dnaaf4 ZDB-PUB-130607-13
- fgf8a (fibroblast growth factor 8a): (has fewer parts of type cell) fgf8a<x15/x15> ZDB-PUB-121221-2; (malformed) fgf8a<x15/x15>; zf104Tg ZDB-PUB-121221-2
- med12 (mediator complex subunit 12): (aplastic) med12<vu304/vu304> ZDB-PUB-131203-11; (aplastic) med12<vu304/vu304>; zf104Tg ZDB-PUB-131203-11
- noto (notochord homeobox): (has extra parts of type parapineal organ neuron) noto<n1/n1>; sqet11Et ZDB-PUB-160619-4; (neuron fate specification increased occurrence) noto<n1/n1>; sqet11Et ZDB-PUB-160619-4; (neuron fate specification increased occurrence) noto<n1/+>; sqet11Et ZDB-PUB-160619-4; 5 more
- nr2e3 (nuclear receptor subfamily 2, group E, member 3): (neuron fate specification increased occurrence) sqet11Et + MO2-nr2e3 ZDB-PUB-160619-4; (has extra parts of type parapineal organ neuron) sqet11Et + MO2-nr2e3 ZDB-PUB-160619-4
- pitx2 (paired-like homeodomain 2): (hyperplastic) WT + MO5-pitx2 ZDB-PUB-140513-407; (hyperplastic) WT + MO9-pitx2 ZDB-PUB-140513-407
- sox1a (SRY-box transcription factor 1a): (efferent neuron morphology) sox1a<ups8/ups8>; u711Tg; zf104Tg (AB/TL) ZDB-PUB-190803-12; (absent) sox1a<ups8/ups8>; u711Tg; zf104Tg (AB/TL) ZDB-PUB-190803-12; (neuron projection decreased length) sox1a<ups8/ups8>; u711Tg; zf104Tg (AB/TL) ZDB-PUB-190803-12; 2 more
- sox2 (SRY-box transcription factor 2): (epithalamus development process quality) WT + MO6-sox2 ZDB-PUB-140410-26; (determination of left/right asymmetry in diencephalon process quality) WT + MO6-sox2 ZDB-PUB-140410-26
- spaw (southpaw): (position) zf15Tg + MO2-spaw ZDB-PUB-070711-5
- tbx2b (T-box transcription factor 2b): (aplastic) tbx2b<c144/c144>; zf105Tg ZDB-PUB-080414-4; (has fewer parts of type parapineal organ neuron) sqet11Et + MO4-tbx2b ZDB-PUB-160619-4; (cell mislocalised) tbx2b<c144/c144> (AB) ZDB-PUB-080414-4; 6 more
